Inflammatory cell, Muscle
Homo sapiens, CellMarker 2.0

Cell Ontology: CL:0009002
Papers: Reduced satellite cell population may lead to contractures in children with cerebral palsy. Developmental medicine and child neurology 2012 (PMID 23210987)
Tissue: Muscle
Condition: normal

Marker genes (2):
- PTPRC (protein tyrosine phosphatase receptor type C): reported as CD45; experiment (PMID 23210987)
- CD34 (CD34 molecule): experiment (PMID 23210987)
